# regulation of intracellular protein transport

Organism: Homo sapiens
Source: miEAA, miRPathDB GO Biological process mature

microRNAs (24):
hsa-miR-125a-5p hsa-miR-126-3p hsa-miR-143-3p hsa-miR-155-3p hsa-miR-155-5p hsa-miR-193b-3p hsa-miR-196b-5p hsa-miR-200a-3p hsa-miR-200c-5p hsa-miR-203a-3p hsa-miR-221-3p hsa-miR-223-3p hsa-miR-27a-3p hsa-miR-29a-3p hsa-miR-29b-3p hsa-miR-300 hsa-miR-30a-5p hsa-miR-30c-5p hsa-miR-4761-3p hsa-miR-484 hsa-miR-548l hsa-miR-550a-3p hsa-miR-582-5p hsa-miR-9-5p
